Organism: Danio rerio
Source: Alliance of Genome Resources disease annotations
Evidence codes: IEA electronic annotation

Associated genes (1):
- gfap (glial fibrillary acidic protein): implicated via orthology, IEA based on GFAP (Hsa), Gfap (Mmu)

Disease: Alexander disease
A leukodystrophy that is characterized by the destruction of white matter and the formation of Rosenthal fibers consisting of abnormal clumps of protein that accumulate in astrocytes.
Identifier: DOID:4252
Synonyms: Alexander's disease; Alexanders disease; Alexanders Leukodystrophy; ALXDRD; Demyelinogenic Leukodystrophy; dysmyelinogenic leukodystrophy
Parent terms: is a autosomal dominant disease; is a leukodystrophy; is a Nervous System Heredodegenerative Disorders
